Organism: Homo sapiens
Source: miEAA, GO Annotations indirect mature

microRNAs (14):
hsa-let-7b-5p, hsa-miR-106b-5p, hsa-miR-142-3p, hsa-miR-17-5p, hsa-miR-188-3p, hsa-miR-196a-5p, hsa-miR-19a-3p, hsa-miR-19b-3p, hsa-miR-20a-5p, hsa-miR-20b-5p, hsa-miR-34a-5p, hsa-miR-519d-3p, hsa-miR-92a-3p, hsa-miR-93-5p

microRNA set: lysosomal microautophagy (GO:0016237)
